Organism: Sus scrofa
Source: Gene Ontology annotations
Aspect: biological process
Evidence codes: IBA biological aspect of ancestor; IEA electronic annotation

Genes annotated directly (4):
- CIDEA (cell death inducing DFFA like effector a): involved in, IBA; IEA
- LDAH: involved in, IEA
- CIDEB (cell death inducing DFFA like effector b): involved in, IBA; IEA
- CIDEC (cell death inducing DFFA like effector c): involved in, IEA

GO term: lipid droplet fusion
The process by which a single lipid droplet is created from the fusion of two or more lipid droplets.
Identifier: GO:0160077
Parent terms: is a lipid droplet organization; is a organelle fusion
